regulation of epithelial cell proliferation
Sus scrofa, Gene Ontology annotations

Any process that modulates the frequency, rate or extent of epithelial cell proliferation.

Identifier: GO:0050678
Parent terms: is a regulation of cell population proliferation
Regulates: regulates epithelial cell proliferation
Child terms with annotated genes: regulation of endothelial cell proliferation (71); regulation of keratinocyte proliferation (17); regulation of mammary gland epithelial cell proliferation (6); regulation of urothelial cell proliferation (1); positive regulation of epithelial cell proliferation (83); negative regulation of epithelial cell proliferation (58); regulation of type B pancreatic cell proliferation (4); regulation of sebum secreting cell proliferation (1); regulation of cholangiocyte proliferation (1); regulation of hepatocyte proliferation (3); regulation of epithelial cell proliferation involved in lung morphogenesis (2); regulation of lens epithelial cell proliferation (2)
Aspect: biological process
Evidence codes: IEA electronic annotation

Genes annotated directly: involved in, IEA (4):
FGFR2, PRKDC, SIX4, UHRF1

Further genes annotated to more specific terms (147):
- ADAM17 (ADAM metallopeptidase domain 17)
- AGGF1 (angiogenic factor with G-patch and FHA domains 1)
- AGTR1 (angiotensin II receptor type 1)
- AIMP1 (aminoacyl tRNA synthetase complex interacting multifunctional protein 1)
- AKT3 (AKT serine/threonine kinase 3)
- ALOX5 (arachidonate 5-lipoxygenase)
- ANG (angiogenin)
- APLN (apelin)
- APLNR (apelin receptor)
- APOE (apolipoprotein E)
- APOH (apolipoprotein H)
- AQP11 (aquaporin 11)
- ATOH8 (atonal bHLH transcription factor 8)
- ATP5IF1 (ATP synthase inhibitory factor subunit 1)
- BAD (BCL2 associated agonist of cell death)
- BMP6 (bone morphogenetic protein 6)
- BRCA2 (BRCA2 DNA repair associated)
- C5AR1 (complement C5a receptor 1)
- CAV1 (caveolin 1)
- CAV2 (caveolin 2)
- CCL11 (chemokine (C-C motif) ligand 11)
- CCL2 (chemokine (C-C motif) ligand 2)
- CCL26 (C-C motif chemokine ligand 26)
- CDC42 (cell division cycle 42)
- CDC73 (cell division cycle 73)
- CDH13 (cadherin 13)
- CDH3 (cadherin 3)
- CDK6 (cyclin dependent kinase 6)
- CDKN1C (cyclin dependent kinase inhibitor 1C)
- CLDN1 (claudin 1)
- CNMD (chondromodulin)
- DAB2IP (DAB2 interacting protein)
- DEAF1 (DEAF1 transcription factor)
- DLL4 (delta like canonical Notch ligand 4)
- DSC1 (desmocollin 1)
- DUSP10 (dual specificity phosphatase 10)
- EGF (epidermal growth factor)
- EGFR (epidermal growth factor receptor)
- EMC10 (ER membrane protein complex subunit 10)
- EPGN (epithelial mitogen)
- EPPK1 (epiplakin 1)
- ERBB2 (erb-b2 receptor tyrosine kinase 2)
- ERBB3 (erb-b2 receptor tyrosine kinase 3)
- ERBB4 (erb-b2 receptor tyrosine kinase 4)
- EXTL3 (exostosin like glycosyltransferase 3)
- F3 (coagulation factor III, tissue factor)
- FGF10 (fibroblast growth factor 10)
- FGF7 (fibroblast growth factor 7)
- FGFBP1 (fibroblast growth factor binding protein 1)
- FGFR1 (fibroblast growth factor receptor 1)
- FLT1 (fms related receptor tyrosine kinase 1)
- FOXE3 (forkhead box E3)
- FZD7 (frizzled class receptor 7)
- GATA3 (GATA binding protein 3)
- GATA6 (GATA binding protein 6)
- GDF2 (growth differentiation factor 2)
- GDF5 (growth differentiation factor 5)
- GHRL (ghrelin and obestatin prepropeptide)
- GPR15LG (G protein-coupled receptor 15 ligand)
- HMGB2 (high mobility group box 2)
- HMOX1 (heme oxygenase 1)
- HTR2B (5-hydroxytryptamine receptor 2B)
- IL10 (interleukin 10)
- IL26 (interleukin 26)
- ITGB3 (integrin subunit beta 3)
- JCAD (junctional cadherin 5 associated)
- KDR (kinase insert domain receptor)
- KLF9 (KLF transcription factor 9)
- KRT4 (keratin 4)
- LEP (leptin)
- MAGED1 (MAGE family member D1)
- MCC (MCC regulator of WNT signaling pathway)
- MDK (midkine)
- MED1 (mediator complex subunit 1)
- MMP12 (matrix metallopeptidase 12)
- MMRN2 (multimerin 2)
- MYC (MYC proto-oncogene, bHLH transcription factor)
- NFIB (nuclear factor I B)
- NGFR (nerve growth factor receptor)
- NME1 (NME/NM23 nucleoside diphosphate kinase 1)
- NODAL (nodal growth differentiation factor)
- NR1D1 (nuclear receptor subfamily 1 group D member 1)
- NRAS (NRAS proto-oncogene, GTPase)
- NUPR1 (nuclear protein 1, transcriptional regulator)
- NUS1 (NUS1 dehydrodolichyl diphosphate synthase subunit)
- ODAM (odontogenic, ameloblast associated)
- OSR1 (odd-skipped related transcription factor 1)
- OVOL2 (ovo like zinc finger 2)
- OVOL3 (ovo like zinc finger 3)
- PAX2 (paired box 2)
- PDCD10 (programmed cell death 10)
- PDGFB (platelet derived growth factor subunit B)
- PIK3CD (phosphatidylinositol-4,5-bisphosphate 3-kinase catalytic subunit delta)
- PKHD1 (PKHD1 ciliary IPT domain containing fibrocystin/polyductin)
- PLCG1 (phospholipase C gamma 1)
- PLXNB3 (plexin B3)
- PPP1R16B (protein phosphatase 1 regulatory subunit 16B)
- PRKCA (protein kinase C alpha)
- PRKD2 (protein kinase D2)
- PRL (prolactin)
- PTN (pleiotrophin)
- PTPRM (protein tyrosine phosphatase receptor type M)
- PTPRN (protein tyrosine phosphatase receptor type N)
- RGCC (regulator of cell cycle)
- RLN2 (relaxin 2)
- ROBO1 (roundabout guidance receptor 1)
- RTN4 (reticulon 4)
- RUNX3 (RUNX family transcription factor 3)
- SCAND3 (SCAN domain containing 3)
- SCG2 (secretogranin II)
- SFRP1 (secreted frizzled related protein 1)
- SFRP2 (secreted frizzled related protein 2)
- SGPP2 (sphingosine-1-phosphate phosphatase 2)
- SIRT6 (sirtuin 6)
- SLC39A9 (solute carrier family 39 member 9)
- SNAI2 (snail family transcriptional repressor 2)
- SOX11 (SRY-box transcription factor 11)
- SOX9 (SRY-box transcription factor 9)
- SP1 (Sp1 transcription factor)
- SPARC (secreted protein acidic and cysteine rich)
- STAT1 (signal transducer and activator of transcription 1)
- STAT5A (signal transducer and activator of transcription 5A)
- STXBP4 (syntaxin binding protein 4)
- SULF1 (sulfatase 1)
- TCF7L2 (transcription factor 7 like 2)
- TEK (TEK receptor tyrosine kinase)
- TGFA (transforming growth factor alpha)
- TGFB1 (transforming growth factor beta 1)
- TGFB2 (transforming growth factor beta 2)
- TGFBR1 (transforming growth factor beta receptor 1)
- TGM1 (transglutaminase 1)
- THBS1 (thrombospondin 1)
- TINCR (TINCR ubiquitin domain containing)
- TINF2 (TERF1 interacting nuclear factor 2)
- TMIGD1 (transmembrane and immunoglobulin domain containing 1)
- TNF (tumor necrosis factor)
- TNFAIP3 (TNF alpha induced protein 3)
- TNMD (tenomodulin)
- VASH1 (vasohibin 1)
- VDR (vitamin D receptor)
- VEGFA (vascular endothelial growth factor A)
- WNT5A (Wnt family member 5A)
- WNT7A (Wnt family member 7A)
- YAP1 (Yes1 associated transcriptional regulator)
- ZNF304 (zinc finger protein 304)
- ZNF580 (zinc finger protein 580)
- ZNF703 (zinc finger protein 703)
